# HGC-27

Organism: Homo sapiens
Source: Enrichr library DepMap WG CRISPR Screens Broad CellLines 2019
Set type: genes whose CRISPR knockout reduces the fitness of a cancer cell line
Resource: https://depmap.org/

Genes (335):
AARD, ABT1, ACAD9, ACLY, ACTR5, ADAR, ADNP, AGO1, AHCYL1, AKT1, ALG12, ALG8, ANKRD11, ANKS6, ARF1, ARL3, ASB3, ASIC1, ASPM, ATP1B3, ATP5MG, ATP5PB, ATP5PF, ATXN7L3, AVPI1,
BCAN, BRPF1, BTAF1, BTF3, C10orf95, C19orf25, C19orf67, C8orf76, CAMLG, CARS2, CBLN1, CCDC144NL, CCDC74B, CCND2, CCNL2, CDCA3, CDIN1, CDK4, CDS1, CEBPA, CEP135, CEP55, CEP97, CEPT1, CHCHD3,
CHKA, CHTF18, CHTOP, CLCC1, COA6, COQ5, COQ7, COXFA4L2, CPAMD8, CPAP, CSNK2A3, CTU1, CWF19L1, CYFIP1, CYLD, DCPS, DDN, DDX28, DERL2, DIDO1, DNAJA1, DPH1, DPH2, DPH5, EAF1,
EGLN2, EIF5AL1, ELOVL3, ELP4, EMC2, EMC6, EML2-AS1, ENPP2, ETV4, EXOC2, EXT2, FAM161B, FAM222A, FBXL15, FBXW4, FIS1, FOXC2, FOXK1, FOXL2, FOXRED1, FRAT2, FTH1, FUT2, GATB, GATC,
GET4, GNG3, GNPNAT1, GOLGA6L6, GOLGA8N, GPAT2, GPATCH1, GPATCH3, GPI, GPRIN2, GSTM2, GSTM4, GTF2H2, GTF3C3, GTPBP10, GTPBP8, H2BC10, HES7, HIF1AN, HPS6, IBA57, IER3IP1, IGSF3, IHO1, INO80B,
IPO5, ITGA5, KCNA10, KCNH3, KCNIP2, KIF18B, KIF20A, KIF2C, KPNA2, LAMTOR1, LARP4, LCE1E, LIG3, LIN54, LIPM, LLPH, LST1, LUC7L2, MAPKAP1, MARCHF5, MARCHF6, MCRS1, MEN1, MGAT1, MICOS13,
MIMS1, MMP19, MNT, MOK, MON2, MORN4, MPHOSPH6, MRM2, MRM3, MRPL22, MRPL23, MRPL30, MRPL37, MRPL44, MRPL46, MRPL47, MRPL48, MRPL51, MRPS2, MRPS28, MT1A, MTERF3, MTG1, MTMR6, MTRF1L,
MTRFR, MTRNR2L1, MTSS1, MYCBP, NAGLU, NDUFAF1, NDUFAF7, NDUFB3, NDUFB7, NDUFB9, NDUFS3, NDUFS8, NEK4, NFKB2, NME6, NOA1, NPM3, NR4A1, NRBF2, NSUN4, NUP50, NUP58, NXT1, OGA, OGFR,
OPA1, OR4N2, OST4, PARL, PARN, PBRM1, PCED1B, PDCD6IP, PDGFRA, PDZD7, PEF1, PEX1, PFDN4, PGLS, PIK3CA, PLA2G4D, PNISR, POC1A, POLG, POLQ, POLR1G, PPME1, PRAMEF17, PRKAG1, PRODH2,
PSAT1, PSD, PSMD9, PSME2, PTCD1, PTDSS1, PXN, PYURF, RAB11FIP4, RAVER1, RBFA, RBIS, RBM5, RER1, RETREG3, REXO2, RFK, RHEB, RHOD, RMDN3, RNF139, RNF145, RPS10, RPUSD3, RPUSD4,
RSAD1, SCYL1, SELENOW, SEMA4G, SIVA1, SLC16A5, SLC25A28, SLC2A1, SLC30A9, SLC35B2, SLC39A9, SLC4A5, SLC68A1, SLX9, SMAGP, SMARCA5, SNRPB2, SOWAHB, SP8, SPDYE1, SPG21, SRD5A3, STN1, SUPT20H, SYNPO2L,
SYT15, TADA1, TADA2B, TAF1A, TAF5L, TAF6L, TAPT1, TBC1D20, TBP, TBX3, TEPSIN, TFAP2D, TFB1M, TFPT, THAP3, TIMM17A, TM2D2, TMA7, TMEM165, TMEM167A, TMEM242, TMEM245, TOMM70, TRAF2, TRMT10C,
TRMT61A, TRNAU1AP, TRUB2, TUBA3D, TUFM, TWF1, TWIST1, UBE2C, UBE2G2, UBE2J2, UBE4B, UCHL5, UFSP2, USE1, UTP6, VDAC1, VDAC2, VKORC1L1, VPS37C, VPS45, VPS54, WARS2, WASHC3, WDR88, WDTC1,
WHAMM, WRAP53, XPOT, XRCC4, XXYLT1, YWHAZ, ZC3H12A, ZC3H3, ZGRF1, ZNF425
